Organism: Homo sapiens
Source: Enrichr library GO Biological Process 2026
Set type: genes annotated to a Gene Ontology biological process
Resource: http://www.geneontology.org/

Genes (15):
APLNR, ATP2B4, BMP10, CAV3, FOXO1, GLRX3, GSK3A, LMNA, MLIP, MRGPRD, NOTCH1, P2RX4, PPARG, RGS2, SMAD4

Set: Negative Regulation of Cardiac Muscle Hypertrophy (GO:0010614)
